mRNA_WHSC2_19796622
Homo sapiens, Harmonizome dataset ESCAPE Omics Signatures of Genes and Proteins for Stem Cells

Study: PMID:19796622
Set type: PubMedID
Association: gene-PubMedID associations by PubMedID of publication reporting gene signature
Measurement: association by data aggregation

Positive association (191):
ABCB5, ABCG5, ABHD2, ACOX2, ACSS3, ADCYAP1R1, AJM1, AKAIN1, ALOX15, ANKRD22, APOB, ARL6IP6, ARPP21, ASTN1, ATP1A2, ATP1A4, B3GNT3, BAIAP3, BOC, BUD13, CACNA2D2, CATSPERB, CBLN2, CCER1, CD22,
CD8A, CDK5R2, CELF3, CFAP141, CFAP410, CHIT1, CHRDL1, CHRM1, CHRM3, CILP, CNPY1, COL5A2, COLGALT2, CST11, DCLK3, DEFA4, DGKZ, DLG2, DNAH17, DNASE1, DTD1, DUOXA2, DYRK4, EHBP1, ELMOD1,
EVX1, EYA2, FABP7, FAM217B, FAM241A, FANCF, FBXO11, FGF16, FLG2, FLNC, FOXO4, FSTL3, FSTL5, FUT2, GAS2L2, GPR20, GRB14, GRID2IP, GRIN2D, GSG1, H1-5, H2BP2, HBE1, HLA-DQB1, HMCN1,
HOXA2, HOXC11, HRG, HRNR, HTR5BP, IGLL1, IGSF9B, IKZF1, IL31, INPP4A, IRF2, ISM1, KCNH1, KIF26A, KIRREL1, KL, KRT75, LAYN, LMX1A, LOC102723903, LRRN3, LSM14B, LTB4R, LUZP2, LY6E,
MED12, MFRP, MFSD12, MOCS2, MOGAT2, MS4A14, MT-CO3, MYMK, MYO15A, NEBL, NEUROG2, NKX2-2, NME1-NME2, NR1I3, NSL1, OPCML, OR13D1, OR1E2, OR6B1, PARD3, PCDH8, PCDHA3, PCDHA6, PCDHAC1, PIP4K2B,
PLAGL1, PLD1, PLEKHG1, POU3F3, PRG4, PRPF19, PRSS47P, PTCRA, PTPN20, PTPRD, PTPRM, PTPRN, PTPRT, RAX, RBM46, REG1A, RFPL4B, RIC3, RNF148, RPE65, RPSA, RTF1, SCAF1, SCML4, SCNN1B,
SDK1, SGSM2, SHISAL1, SIK2, SIX2, SLC10A1, SLC22A25, SLC35F1, SLC35F4, SLC41A2, SLC6A5, SLITRK4, SORBS3, SPEG, ST8SIA4, STPG3, SYNGAP1, SYT10, SYT14, TAF15, TARM1, TECTA, TEX12, TMEM132D, TMEM178B,
TP73, TPSG1, TRARG1, TRIM55, TRPC6, TSHB, TWNK, UNC93B1, UPP2, USP36, UTP14C, VWDE, WFDC9, ZC3H12A, ZG16, ZNF207

Negative association (85):
- B3GNT5 (UDP-GlcNAc:betaGal beta-1,3-N-acetylglucosaminyltransferase 5)
- TBC1D8B (TBC1 domain family member 8B)
- CRYBA2 (crystallin beta A2)
- CLSTN2 (calsyntenin 2)
- ELF4 (E74 like ETS transcription factor 4)
- CADPS (calcium dependent secretion activator)
- PTGS2 (prostaglandin-endoperoxide synthase 2)
- C3orf52 (chromosome 3 open reading frame 52)
- KRTAP4-3 (keratin associated protein 4-3)
- S100G (S100 calcium binding protein G)
- JRKL (JRK like)
- MT4 (metallothionein 4)
- OR9A2 (olfactory receptor family 9 subfamily A member 2)
- OTOG (otogelin)
- RGS1 (regulator of G protein signaling 1)
- STAC (SH3 and cysteine rich domain)
- SNHG14 (small nucleolar RNA host gene 14)
- RIPOR2 (RHO family interacting cell polarization regulator 2)
- CD46 (CD46 molecule)
- FAP (fibroblast activation protein alpha)
- APOC2 (apolipoprotein C2)
- FAT3 (FAT atypical cadherin 3)
- TRPC1 (transient receptor potential cation channel subfamily C member 1)
- EREG (epiregulin)
- TGFB2 (transforming growth factor beta 2)
- NOSTRIN (nitric oxide synthase trafficking)
- VNN1 (vanin 1)
- IFIH1 (interferon induced with helicase C domain 1)
- DLX6 (distal-less homeobox 6)
- TRIM15 (tripartite motif containing 15)
- FAM184B (family with sequence similarity 184 member B)
- FABP4 (fatty acid binding protein 4)
- ADH1A (alcohol dehydrogenase 1A (class I), alpha polypeptide)
- FBXO34 (F-box protein 34)
- FAT4 (FAT atypical cadherin 4)
- ZBTB20 (zinc finger and BTB domain containing 20)
- PROKR1 (prokineticin receptor 1)
- GNG4 (G protein subunit gamma 4)
- GNAO1 (G protein subunit alpha o1)
- SPEM1 (spermatid maturation 1)
- MAF (MAF bZIP transcription factor)
- TNFSF15 (TNF superfamily member 15)
- RNF217 (ring finger protein 217)
- SERPINB8 (serpin family B member 8)
- ITIH5 (inter-alpha-trypsin inhibitor heavy chain 5)
- GALNT13 (polypeptide N-acetylgalactosaminyltransferase 13)
- CYP4X1 (cytochrome P450 family 4 subfamily X member 1)
- CAV1 (caveolin 1)
- FOXC1 (forkhead box C1)
- KIAA0040 (KIAA0040)
- NXF2 (nuclear RNA export factor 2)
- SLC30A10 (solute carrier family 30 member 10)
- KRT73 (keratin 73)
- MUC19 (mucin 19, oligomeric (gene/pseudogene))
- WFDC1 (WAP four-disulfide core domain 1)
- ARHGAP25 (Rho GTPase activating protein 25)
- TFEC (transcription factor EC)
- ITGB8 (integrin subunit beta 8)
- CSF3R (colony stimulating factor 3 receptor)
- DNAH9 (dynein axonemal heavy chain 9)
- PIP5K1C (phosphatidylinositol-4-phosphate 5-kinase type 1 gamma)
- SOX6 (SRY-box transcription factor 6)
- ADAMTS16 (ADAM metallopeptidase with thrombospondin type 1 motif 16)
- EDNRA (endothelin receptor type A)
- CLEC12A (C-type lectin domain family 12 member A)
- PRUNE2 (prune homolog 2 with BCH domain)
- SLC5A7 (solute carrier family 5 member 7)
- GAST (gastrin)
- MCMDC2 (minichromosome maintenance domain containing 2)
- GUCA2A (guanylate cyclase activator 2A)
- CST9 (cystatin 9)
- PRSS23 (serine protease 23)
- KCNMA1 (potassium calcium-activated channel subfamily M alpha 1)
- DUSP18 (dual specificity phosphatase 18)
- MGAT4C (MGAT4 family member C)
- ROPN1 (rhophilin associated tail protein 1)
- RDH8 (retinol dehydrogenase 8)
- SSX9P (SSX family member 9, pseudogene)
- GLIPR1 (GLI pathogenesis related 1)
- PGK2 (phosphoglycerate kinase 2)
- PNLIP (pancreatic lipase)
- SCN5A (sodium voltage-gated channel alpha subunit 5)
- ZNF25 (zinc finger protein 25)
- EMX2 (empty spiracles homeobox 2)
- GPR171 (G protein-coupled receptor 171)
